# PMC9236773-7900785.f1.docx-0-DDIT3 DDIT3

Organism: Homo sapiens
Source: Enrichr library Rummagene transcription factors
Set type: gene sets mined from supplementary tables of open-access papers
Resource: https://rummagene.com/

Genes (39):
FADD DHX33 GATA3 FASLG FCGR1BP GBP7 GAS6 EPRS1 DTX4 HAVCR2 GSN GBP4 HCK FLOT1 GAPDH EIF2AK2 DDX41 GBP5 DHX36 EGR1 F2RL1 GCH1 DDX3X GPATCH3 FOXP3
FZD5 DHX9 HLA-DQA2 EP300 DHX58 FCGR1A EBI3 HLA-DQA1 GBP1 RIGI G3BP1 GBP2 EDN1 GBP3

Study: PMC9236773
